Organism: Drosophila melanogaster
Source: Alliance of Genome Resources disease annotations
Evidence codes: IEA electronic annotation

Associated genes (1):
- CG3294 (uncharacterized protein): implicated via orthology, IEA based on ZRSR2 (Hsa)

Further genes annotated to more specific terms (44):
- achi (achintya)
- alphaSnap (alpha Soluble NSF attachment protein)
- alphaTub84B (alpha-Tubulin at 84B)
- alphaTub84D (alpha-Tubulin at 84D)
- Arp1 (Actin-related protein 1)
- Arpc4 (Actin-related protein 2/3 complex, subunit 4)
- B52 (B52)
- Cbs (Cystathionine beta-synthase)
- CG15099 (uncharacterized protein)
- CG7560 (uncharacterized protein)
- CtsL2 (Cathepsin L2)
- CtsL3 (Cathepsin L3)
- Dap160 (Dynamin associated protein 160)
- Dscam1 (Down syndrome cell adhesion molecule 1)
- Dyrk3 (Dual-specificity tyrosine phosphorylation-regulated kinase 3)
- fabp (fatty acid binding protein)
- Fmr1 (Fragile X messenger ribonucleoprotein 1)
- fra (frazzled)
- Gart (GART trifunctional enzyme)
- GATAd (GATAd)
- Gdi (GDP dissociation inhibitor)
- hay (haywire)
- hh (hedgehog)
- Hsp60A (Heat shock protein 60A)
- Hsp60B (Heat shock protein 60B)
- Hsp60C (Heat shock protein 60C)
- Hsp60D (Heat shock protein 60D)
- hth (homothorax)
- mnb (minibrain)
- O-fut2 (O-fucosyltransferase 2)
- Plp (Pericentrin-like protein)
- pug (pugilist)
- RpLP0 (Ribosomal protein LP0)
- Sec20 (Secretory 20)
- Snap24 (Synaptosomal-associated protein 24kDa)
- Snap25 (Synaptosomal-associated protein 25kDa)
- Sod1 (Superoxide dismutase 1)
- Sod3 (Superoxide dismutase 3)
- sra (sarah)
- srp (serpent)
- Synj (Synaptojanin)
- Timp (Tissue inhibitor of metalloproteases)
- vis (vismay)
- Xpd (Xeroderma pigmentosum D)

Disease: chromosomal duplication syndrome
A chromosomal disease that has material basis in extra copies of a chromosomal region.
Identifier: DOID:0060429
Synonyms: chromosomal duplication; chromosomal duplications; chromosome duplication; chromosome duplications
Parent terms: is a chromosomal disease; is a syndrome; is a Chromosome Aberrations
Child terms with annotated genes: syndactyly type 1 (1); Trisomy (43)
